Organism: Dictyostelium discoideum
Source: Gene Ontology annotations
Aspect: molecular function
Evidence codes: IEA electronic annotation

Genes annotated directly (1):
- DDB_G0270118 (hypothetical protein): enables, IEA

GO term: protein serine/threonine phosphatase inhibitor activity
Binds to and stops, prevents or reduces the activity of a serine/threonine protein phosphatase, an enzyme that catalyzes the reaction: protein serine/threonine phosphate + H2O = protein serine/threonine + phosphate.
Identifier: GO:0004865
Parent terms: is a protein phosphatase inhibitor activity
